Disease: peripheral vascular disease
Species: Drosophila melanogaster
Database: Alliance of Genome Resources disease annotations
Description: A vascular disease that is characterized by obstruction of vessels not within the coronary, aortic arch vasculature, or brain.
Identifier: DOID:341
Synonyms: peripheral angiopathies; peripheral angiopathy; peripheral vascular diseases
Parent terms: is a vascular disease
Child terms with annotated genes: peripheral artery disease (7); Raynaud disease (5); diabetic angiopathy (123); telangiectasis (17); thromboangiitis obliterans (2); retinal vascular occlusion (28); renal artery disease (3); erythromelalgia (1); priapism (1)
Evidence codes: IEA electronic annotation

Associated genes (12):
- fw (furrowed): implicated via orthology, IEA based on APOH (Hsa)
- CG18258 (uncharacterized protein): implicated via orthology, IEA based on LIPC (Hsa)
- CG5665 (uncharacterized protein): implicated via orthology, IEA based on LIPC (Hsa)
- CG18641 (uncharacterized protein): implicated via orthology, IEA based on LIPC (Hsa)
- CG13282 (uncharacterized protein): implicated via orthology, IEA based on LIPC (Hsa)
- CG10163 (uncharacterized protein): implicated via orthology, IEA based on LIPC (Hsa)
- CG5162 (uncharacterized protein): implicated via orthology, IEA based on LIPC (Hsa)
- CG6431 (uncharacterized protein): implicated via orthology, IEA based on LIPC (Hsa)
- Hasp (Hig-anchoring scaffold protein): implicated via orthology, IEA based on APOH (Hsa)
- CG34448 (uncharacterized protein): implicated via orthology, IEA based on LIPC (Hsa)
- CG10116 (uncharacterized protein): implicated via orthology, IEA based on LIPC (Hsa)
- myo (myoglianin): marker via orthology, IEA based on Mstn (Rno)

Further genes annotated to more specific terms (147):
Atg6, Spn88Ea, Dh44-R1, Drice, Aldh-III, Prip, Marf, if, Cat, GstT2, srl, Sod1, Sgf29, PNKP, Spn42Dd, Sod3, Spn28B, CG11779, Spn27A, Hsc70-4, CG6550, Elo68alpha, mei-41, p53, Irp-1A,
Hr96, Gapdh2, CG14877, SPARC, Gs2, Egfr, Spn47C, Sox15, fzo, CtsL2, Ance-5, robo3, Med, ItgaPS4, Spn42Dc, CatB, GstT3, Mmp2, Octbeta2R, Glo1, PCNA2, Ance, robo1, wfs1, B52,
sli, Spn88Eb, Spn28Db, Atg7, Gs1, sNPF-R, CG1492, Fak, Mcr, scf, Su(var)3-3, Delta, Akr1B, Vps26, Akt, CG43366, HDAC4, InR, Pvr, Decay, Nos, primo-1, Octbeta1R, crb, para,
nej, mre11, Sod2, Gapdh1, coro, CG7560, Tehao, Dcp-1, CtsL3, sax, XRCC1, nec, GstT1, PCNA, Ance-3, Spn38F, Spn28F, Tl, Ance-2, Pvf1, primo-2, Eglp3, Irk3, Ccn, Spn28Dc,
Fuca, Spn75F, mys, Dh44-R2, Keap1, Elo68beta, Ptp61F, Drip, CG41520, Fit1, TrpA1, Octbeta3R, tefu, Spn43Aa, CG17636, Irp-1B, Argp, Pten, raskol, GstT4, Fit2, Pu, Ras85D, CG14297, Spn53F,
scb, Spn85F, Ntf-2, NPFR, Spn55B, Acer, Ance-4, Spn31A, cnc, SAK, CG9010, Gpxl, Eglp4, Tg, CG4829, CG14073, Eglp2, Eglp1, Ntf-2r, Spn28Da, HnRNP-K, sima
